Structure: ABprppa
Species: Caenorhabditis elegans
Database: Alliance of Genome Resources curated wild-type expression
Description: embryonic cell
Identifier: WBbt:0006097
Parent terms: is a embryonic cell

Genes expressed here (4):
- ceh-13 (Homeobox protein ceh-13): (Nematoda Life Stage, immunohistochemistry) PMID:9334268; (Nematoda Life Stage, immunohistochemistry) PMID:10068646
- egl-18 (Putative transcription factor egl-18): (Nematoda Life Stage, in situ reporter) PMID:11532911
- elt-6 (Transcription factor elt-6): (Nematoda Life Stage, in situ reporter) PMID:11532911
- ten-1 (EGF-like domain-containing protein;Teneurin-1;Tox-GHH domain-containing protein): (Nematoda Life Stage, in situ reporter) PMID:15936327
